Organism: Homo sapiens
Source: ChEA3 tissue library, liver
Content: genes co-expressed with the factor in samples of this tissue

Co-expressed genes (300):
CSRNP1, RCAN1, GADD45B, PNRC1, CDC37L1, ETS2, NNMT, BHLHE40, ATF3, PLIN2, SDC4, SOCS2, TRIB1, ZBTB21, YPEL2, CXCL2, RAB5A, C9orf72, TCIM, KLF10, RND1, SLC38A2, KLF11, PXDC1, CREM,
FOXO1, RND3, IL1RN, MCL1, NKIRAS1, LONRF1, SOCS3, SOCS6, GLRX, DUSP10, TSC22D2, ADAMTS1, FERMT2, IL1R1, NRBF2, BCL6, CEBPD, RETREG1, ZC3H12A, ELL2, IL4R, PLPP3, CCDC71L, WEE1, SLC15A4,
TGIF1, IGFBP1, MAFF, HES1, FAM110C, KLF6, PHLDA1, ADM, GPAT3, ICAM1, NR4A3, ARL5B, SPRY2, AGTR1, VNN3P, SLC19A2, MMP19, KLHL15, INSIG2, PDE4B, CDK9, GAREM1, MT1JP, ERN1, PCK1,
PLPP6, RBM7, ZC2HC1C, SERPINB8, KDSR, FEM1C, ANKRD37, GCH1, GADD45G, ANGPTL4, ZBTB43, LURAP1L, DUSP6, RP11-120K18.3, PANK1, NFKBIZ, HS3ST3B1, MARCHF5, GOT1, ALAS1, TPST1, NAMPT, EGR2, CCL2, DCN,
PHC2, TNFRSF1A, KLF9, IER3, UBAP1, SHB, DEPDC7, NFE2L2, TENT5A, RAB27A, N4BP2L1, PPP2R2A, GFPT2, TGDS, ZFAND5, FBXO21, MIDEAS, USP12, PPIL4, CPEB3, ZNRF2, ZSWIM6, LONRF3, MXI1, RHOQ,
GADD45A, ID2, RCL1, TRMT11, PTP4A1, HAS1, INHBA, BCL3, SLC1A1, SIRPA, SELE, SMIM13, RP11-1006G14.3, AC073621.2, SGK1, YRDC, CRY1, RCC2P7, JUNB, SPIDR, IL1RAP, PALM2AKAP2, IGFBP4, HOOK1, GK,
NOCT, EPB41L4B, TNFAIP6, ADAMTS4, SCML1, ECM2, DHODH, UAP1, RIPK4, HILPDA, MAP3K8, RLF, MT2A, GREM2, MICU3, RHOB, JUND, SLC1A2, AADACP1, HECA, CFL2, IL18R1, FST, LYSMD2, IRF8,
MEDAG, STC1, NCOA7, PNPLA8, ZFP36, CTSL, EVA1A, UBE2R2, PRR18, PLSCR4, BMPER, SNX9, SGMS2, PELI1, MBIP, CSF3, BLNK, NRG1, TREM1, KDM7A, TUSC1, SH3GLB1, RP1-144C9.2, CYP39A1, TIPARP,
CTBS, GAS1, RP11-6J24.3, RNF152, NGLY1, TMEM100, CPM, ARL4D, NR4A2, FNDC4, TREML5P, PGM2, WNT11, CTNNA3, AP1AR, DIXDC1, SNIP1, GBP1, SLC30A1, TGFBI, EMP1, LSM1P1, IL1A, ABCD3, GCLM,
PSMD12, MMP21, COLEC10, LEP, PITPNB, UPP1, TMPRSS2, SBDS, VEGFA, AADACL2, KB-1410C5.1, COQ10B, TNFAIP3, NR4A1, CCDC177, GABARAPL1, MAP3K2, ERLIN1, MTND4LP9, TRAJ12, SLC7A2, ARFGAP3, PPP2CB, RPS27P1, DDX3Y,
DLC1, ERRFI1, CYP4Z1, KLHL28, RBMXL1, CTB-50E14.5, GPR183, RBAK, TRAJ13, TRAV40, CFAP96, ITPRIP, AHR, TIMP1, VPS37A, MBNL2, RNFT1, BDH2, BZW1, PPP1R15B, PHKBP2, SERTAD1, NAB2, PDCL2P2, CTH,
SELENOF, SLC22A10, PPTC7, JDP2, CCN1, CDADC1, AMD1P4, IMMP1LP1, BCO2, CIMAP1C, BANF1P1, PI15, RANBP3L, UFM1, PLK3, PRRX1, RBMS1, DDIT4, RIDA, CFHR2, ELL, CRISPLD2, MRPL32, RP3-425P12.4, DUSP16

Transcription factor: NFIL3 (nuclear factor, interleukin 3 regulated)
